Organism: Homo sapiens
Source: ChEA3 tissue library, endocrine glands
Content: genes co-expressed with the factor in samples of this tissue

Co-expressed genes (300):
ZNF512, ZNF518A, RP11-248C1.3, RP11-141C7.2, AC007875.2, KIZ, ALG1L2, CAPN3, RP11-403F21.4, PCBP2, TDH, RP11-23J9.7, AC010547.9, BBOF1, ENPP7P4, CYP4F25P, RP11-419C5.2, AC092835.2, BMS1P3, RP11-382B18.5, RP11-295P9.13, ZNF705EP, KLRA1P, ENPP7P1, SSPN,
RPL23AP1, MT1X, TEX21P, RP11-303G3.6, RP11-508N22.9, RP11-141C7.5, RP11-403I13.4, XXBAC-BPG32J3.20, NUDT3, RP11-495P10.10, RNY4P13, RP11-266K4.1, AC090958.5, CATSPERZ, RPSAP41, RP4-777O23.3, IFNG, MRPL35P3, HCG27, BP-2171C21.2, RP1-172N19.1, RP11-551L14.8, ANKRD62P1, DEFB109A, GUCY2C,
PPP1R2, RP3-465N24.5, RP11-392E22.5, BMS1P4, RP11-23J9.6, TRBV27, CTD-2547E10.6, CXorf51B, RP5-937E21.8, PARP4P3, PPP1R2B, NBPF5P, DEFB109D, C5orf67, AC096579.13, RPS21P4, RP11-73B2.6, DDN, RP11-369J21.13, IFITM4P, RP11-204M4.2, ADAM7, TRGV2, CFAP99, RP11-84A14.6,
RP11-794P6.2, UGT2B17, PFN1P6, CALML3, CCDC179, SPINK7, XX-FW81066F1.2, SLC25A24P1, RP11-249L12.1, RBBP4P2, TUBA3D, HSFY2, CTD-2313N18.7, BMS1P21, PRB3, SYNM, ZNF705A, RP11-262H14.11, HMGB1P35, RP11-402G3.5, DEFB109B, PRSS51, C16orf82, RP11-322N21.2, SCAMP1,
GFOD3P, RP11-402G3.3, RP11-343C2.7, RNF2P1, SAA2-SAA4, RP11-903H12.5, PGBD4P3, AGAP9, CDK3, RP11-322E11.6, FAM236A, RNASE11, KIAA0040, H3-4, CTD-2285G11.1, PPP1R2P1, MIPEPP3, MBL1P, GREP1, RP11-96L14.8, TP53TG3, ANKRD18DP, RP5-905H7.10, ULK4P1, OR2C3,
ADGRG3, TUBA3C, ENPP7P3, NEURL4, RP11-815J4.6, AF011889.5, DEFB131A, TRPC5OS, OR6E1P, HAPSTR1, CLEC12B, RP11-119D9.4, ALX3, RP11-50E11.2, CLDN34, ZBTB32, RP11-403P17.5, CCPG1, RP11-250H24.2, AC098826.5, MAL2, KCNJ10, MEI4, TSSK1B, PARGP1,
MED28P7, AC009120.3, TMED11P, OFD1P6Y, TEX12, ANTXRL, TRGV3, CMTM2, ACOT6, RP11-206L10.8, OR10R2, RP11-236F9.2, MGAM2, RNASE4, ABHD16A, COCH, MICE, CDR1, MMP12, PPP1R2P2, AC131097.4, RP13-33H18.1, CDIPTOSP, KRT89P, GOLGA8M,
SUGT1, RP11-43F13.1, PDXDC1, CD99P1, ATE1OSP, TTC36, PFN1P4, GS1-259H13.13, AC213203.1, SLC30A5, POLR1HASP, DES, RP11-106M3.2, MCHR2, REP15, LMAN1L, CH17-472G23.1, RP11-645C24.4, LA16C-306E5.2, LMO7, AC005779.2, NKAPP1, RP11-702H23.2, OR10R3P, RP11-885B4.2,
RNASE2, LY6L, RP11-55J15.2, BMS1P7, RP11-368M16.7, RP11-77K12.5, ADAM5, RP11-213G2.1, RP11-504P24.3, GHRL, RP11-104H15.12, MT1DP, RP11-123K3.4, OR2A9P, ANOS2P, C16orf46, AC073464.7, NBPF4, H3P4, PFN1P3, IL21, SORD2P, ANTXRLP1, LDC1P, RP11-506K19.1,
LILRA3, RP11-451G4.2, AL450992.6, OR2A1, PRM2, CCDC150P1, RP11-146B14.1, RP11-27I1.4, BP-2189O9.2, DCAF8L2, CALHM6, GRIP2, RP11-1223D19.2, STRIP1, RP11-407P15.1, CFAP47, SUGT1P3, C1QTNF3-AMACR, CTB-161M19.2, PDXDC2P, ZCCHC18, ST7, CXorf49, CXorf49B, SMURF2P1,
STAC3, PDZK1P1, AC007272.3, RPSAP65, OR7E12P, FXYD6-FXYD2, SDHAP1, ACSM5P1, CTD-2666L21.1, FRG2KP, PLGLB2, SPEM1, CTD-2134P3.2, CST13P, R3HDM2, PFN1P8, AGAP5, RP11-746M1.2, DPYS, ATXN3L, RP11-131M6.1, IDI2, PTCHD3P1, UBXN8, TTC4P1,
NUPR2, PARG, AC018804.6, PIK3R6, NUP210P3, RP11-157L3.6, IGHE, IGKJ2, ZNRF2P2, RP11-611O2.3, TMEM202, VPS11, RBMY1A1, MS4A15, ANG, RP11-574E24.3, OR14A2, RP11-15B24.3, ZFP90, DNAJB8, XXBAC-BPG181B23.6, MYH1, KCNN3, ANKRD18A, PGA4

Transcription factor: ZNF337 (zinc finger protein 337)
